Relations of Homo sapiens KRT1 in MSigDB transcription factor motif sets, through Pathway Commons

KRT1 has its expression controlled by FOXF2; LEF1 [PMID 11445543, 12646922].